Organism: Homo sapiens
Source: Harmonizome dataset GO Biological Process Annotations 2023
Set type: biological process
Association: gene-biological process associations from curated gene annotations
Measurement: association by literature curation

Genes (9):
FHDC1 GCC2 GOLGA2 GOLPH3 MYO18A OPTN PRMT5 TMED5 TRIP11

Gene set: Golgi ribbon formation
The formation of a continuous ribbon of interconnected Golgi stacks of flat cisternae. (Gene Ontology, GO_0090161)
Link: http://amigo.geneontology.org/amigo/term/GO_0090161
